Idiopathic Hirsutism
Homo sapiens, Harmonizome dataset DisGeNET Gene-Phenotype Associations

Link: https://www.disgenet.org/browser/0/1/0/C0342513
Set type: phenotype
Association: gene-phenotype associations curated from genetic association studies
Measurement: genetic association by data aggregation from genome-wide association and other genetic association studies

Genes (12):
AR IL6 SOS1 POMC SHBG SRD5A2 SRD5A1 CYP17A1 TNF HSD17B2 CAPN10 CYP19A1
